# UDP-xylose transmembrane transport

Organism: Danio rerio
Source: Gene Ontology annotations
Aspect: biological process
Evidence codes: IEA electronic annotation

The directed movement of UDP-xylose into, out of or within a cell, or between cells, by means of some agent such as a transporter or pore. UDP-xylose is a substance composed of xylose in glycosidic linkage with uridine diphosphate.

Genes annotated directly (1):
- slc35b4 (solute carrier family 35 member B4): involved in, IEA

Identifier: GO:0015790
Parent terms: is a pyrimidine nucleotide-sugar transmembrane transport
